Vpu mediated degradation of CD4
Homo sapiens, Harmonizome dataset Reactome Pathways 2024

Link: https://reactome.org/PathwayBrowser/#/R-HSA-180534
Set type: pathway
Association: protein-pathway associations from curated pathways
Measurement: association by literature curation

Genes (39):
- PSMC1 (proteasome 26S subunit, ATPase 1)
- PSMA4 (proteasome 20S subunit alpha 4)
- SKP1 (S-phase kinase associated protein 1)
- PSMD1 (proteasome 26S subunit, non-ATPase 1)
- CD4 (CD4 molecule)
- PSMA1 (proteasome 20S subunit alpha 1)
- PSMD14 (proteasome 26S subunit, non-ATPase 14)
- PSMC2 (proteasome 26S subunit, ATPase 2)
- ADRM1 (ADRM1 26S proteasome ubiquitin receptor)
- PSMD8 (proteasome 26S subunit, non-ATPase 8)
- UBA52 (ubiquitin A-52 residue ribosomal protein fusion product 1)
- PSMD7 (proteasome 26S subunit, non-ATPase 7)
- PSMD13 (proteasome 26S subunit, non-ATPase 13)
- PSMD6 (proteasome 26S subunit, non-ATPase 6)
- UBC (ubiquitin C)
- PSMB5 (proteasome 20S subunit beta 5)
- PSMA5 (proteasome 20S subunit alpha 5)
- PSMB4 (proteasome 20S subunit beta 4)
- PSMD3 (proteasome 26S subunit, non-ATPase 3)
- PSMB2 (proteasome 20S subunit beta 2)
- PSMA6 (proteasome 20S subunit alpha 6)
- PSMA7 (proteasome 20S subunit alpha 7)
- SEM1 (SEM1 26S proteasome subunit)
- PSMD11 (proteasome 26S subunit, non-ATPase 11)
- UBB (ubiquitin B)
- RPS27A (ribosomal protein S27a)
- PSMB6 (proteasome 20S subunit beta 6)
- BTRC (beta-transducin repeat containing E3 ubiquitin protein ligase)
- PSMA3 (proteasome 20S subunit alpha 3)
- PSMA2 (proteasome 20S subunit alpha 2)
- PSMC6 (proteasome 26S subunit, ATPase 6)
- PSMD2 (proteasome 26S subunit ubiquitin receptor, non-ATPase 2)
- PSMB3 (proteasome 20S subunit beta 3)
- PSMB7 (proteasome 20S subunit beta 7)
- PSMD12 (proteasome 26S subunit, non-ATPase 12)
- PSMC3 (proteasome 26S subunit, ATPase 3)
- PSMC4 (proteasome 26S subunit, ATPase 4)
- PSMB1 (proteasome 20S subunit beta 1)
- PSMC5 (proteasome 26S subunit, ATPase 5)
